Gene set: PMC3171365__F2
Species: Homo sapiens
Database: Harmonizome dataset PFOCR Pathway Figure Associations 2024
Description: Bayesian network fits for mutation data for cycle checkpoint II pathway using (a) Minimum Spanning Tree algorithm (maximum indegree of 1); (b) Bayesian Information Criterion (maximum indegree of 2) (Pathway Figure Optical Character Recognition, )
Study: PMC3171365
Link: https://pfocr.wikipathways.org/figures/PMC3171365__F2.html
Set type: pathway
Association: protein-pathway associations extracted from figures in published literature
Measurement: association by literature curation

Genes (9):
- ATR (ATR checkpoint kinase)
- CCNE2 (cyclin E2)
- CCNG2 (cyclin G2)
- CDC34 (cell division cycle 34, ubiquitin conjugating enzyme)
- CDKN2A (cyclin dependent kinase inhibitor 2A)
- FANCG (FA complementation group G)
- RB1 (RB transcriptional corepressor 1)
- RBBP8 (RB binding protein 8, endonuclease)
- TP53 (tumor protein p53)
